Organism: Schizosaccharomyces pombe
Source: Gene Ontology annotations
Aspect: biological process
Evidence codes: IBA biological aspect of ancestor; IEA electronic annotation; IGI genetic interaction; ISO sequence orthology; ISS sequence or structural similarity; NAS non-traceable author statement; TAS traceable author statement

Genes annotated directly (17):
- bdp1: involved in, NAS PMID:12682361
- rpb8: involved in, TAS PMID:10335407
- sfc7 (TFIIIC subunit Sfc7): involved in, IBA
- sfc4: involved in, IEA
- sfc9: involved in, ISS
- rpc34: involved in, IEA
- rpb10: involved in, IGI with SGD:S000005736 PMID:9157844
- tbp1 (TATA-binding protein): involved in, NAS PMID:12682361
- rpc82: involved in, ISO
- rpc10: involved in, IGI with SGD:S000001185 PMID:9290054
- rpc40: involved in, IGI with SGD:S000006314 PMID:10628857; IEA
- rpb5: involved in, IGI with SGD:S000000358 PMID:10653691; IEA
- rpc19: involved in, IGI with SGD:S000005057 PMID:10079952; IBA
- rpc37: involved in, ISO
- brf1: involved in, NAS PMID:12682361; IBA
- rpc53: involved in, IEA
- rpc31: involved in, IEA; ISO

Complexes and other annotated entities (2):
- General transcription factor TFIIIC complex: involved in, IEA
- General transcription factor TFIIIB complex: involved in, NAS PMID:12682361

Further genes annotated to more specific terms (12):
- rpc1
- rpc11
- sfc2
- sen1 (helicase Sen1)
- rpc25
- sfc3
- sfc1
- sfc6
- rpb6
- rpc17
- dcr1 (dicer)
- rpc2

GO term: transcription by RNA polymerase III
The synthesis of RNA from a DNA template by RNA polymerase III, originating at an RNAP III promoter.
Identifier: GO:0006383
Synonyms: transcription from Pol III promoter; transcription from RNA polymerase III promoter
Parent terms: is a DNA-templated transcription
Child terms with annotated genes: transcription initiation at RNA polymerase III promoter (27); termination of RNA polymerase III transcription (19); 5S class rRNA transcription by RNA polymerase III (3); snRNA transcription by RNA polymerase III (1); tRNA transcription by RNA polymerase III (5)
